GO term: Hrd1p ubiquitin ligase complex
Species: Bos taurus
Database: Gene Ontology annotations
Description: A multiprotein complex that recognizes and ubiquitinates proteins with misfolded luminal and membrane domains during ER-associated protein degradation (ERAD). In S. cerevisiae, this complex contains the ubiquitin ligase Hrd1p. In mammals, this complex contains the ubiquitin ligase HRD1 (Synoviolin) or AMFR (gp78).
Identifier: GO:0000836
Parent terms: is a ER ubiquitin ligase complex
Child terms with annotated genes: Hrd1p ubiquitin ligase ERAD-L complex (2)
Aspect: cellular component
Evidence codes: IBA biological aspect of ancestor; IEA electronic annotation

Genes annotated directly (1):
- UBE2J1 (ubiquitin conjugating enzyme E2 J1): part of, IBA; IEA

Genes annotated directly: part of, IEA (4):
SEL1L ERLEC1 OS9 SYVN1
